Naproxen Action Pathway
Homo sapiens, SMPDB, Enrichment Map gene sets

Identifier: SMP0000120

Genes (29):
- AKR1C3 (aldo-keto reductase family 1 member C3)
- ALOX12 (arachidonate 12-lipoxygenase, 12S type)
- ALOX12B (arachidonate 12-lipoxygenase, 12R type)
- ALOX15 (arachidonate 15-lipoxygenase)
- ALOX15B (arachidonate 15-lipoxygenase type B)
- ALOX5 (arachidonate 5-lipoxygenase)
- CBR1 (carbonyl reductase 1)
- CYP2B6 (cytochrome P450 family 2 subfamily B member 6)
- CYP2C8 (cytochrome P450 family 2 subfamily C member 8)
- CYP2E1 (cytochrome P450 family 2 subfamily E member 1)
- CYP2J2 (cytochrome P450 family 2 subfamily J member 2)
- CYP2U1 (cytochrome P450 family 2 subfamily U member 1)
- CYP4A11 (cytochrome P450 family 4 subfamily A member 11)
- CYP4F2 (cytochrome P450 family 4 subfamily F member 2)
- CYP4F3 (cytochrome P450 family 4 subfamily F member 3)
- CYP4F8 (cytochrome P450 family 4 subfamily F member 8)
- EPHX2 (epoxide hydrolase 2)
- GGT1 (gamma-glutamyltransferase 1)
- GPX1 (glutathione peroxidase 1)
- LTA4H (leukotriene A4 hydrolase)
- LTC4S (leukotriene C4 synthase)
- PLA2G4B (phospholipase A2 group IVB)
- PRXL2B (peroxiredoxin like 2B)
- PTGDS (prostaglandin D2 synthase)
- PTGES (prostaglandin E synthase)
- PTGIS (prostaglandin I2 synthase)
- PTGS1 (prostaglandin-endoperoxide synthase 1)
- PTGS2 (prostaglandin-endoperoxide synthase 2)
- TBXAS1 (thromboxane A synthase 1)
